Gene set: Naloxone
Species: Homo sapiens
Database: Harmonizome dataset HMDB Metabolites of Enzymes
Description: A morphinane alkaloid that has formula C19H21NO4. (Chemical Entities of Biological Interest Ontology, CHEBI_7459)
Link: http://www.hmdb.ca/metabolites/HMDB15314
Set type: metabolite
Association: protein-metabolite associations by manual literature curation
Measurement: association by literature curation

Genes (9):
ABCB1, CREB1, CYP2C8, CYP3A4, ESR1, OPRD1, OPRK1, OPRM1, SLCO1A2
